Organism: Homo sapiens
Source: ChEA3 tissue library, innate immunity
Content: genes co-expressed with the factor in samples of this tissue

Co-expressed genes (300):
YBX1, TACC2, CARS1P2, LRRC3B, EI24, PCDHB6, COL9A2, SYT3, RAB11FIP5, AR, PCDHGC3, PRR16, CACNA1E, NKX6-1, DNM1, RIMS3, OTX1, FOXJ3, SEZ6L2, YBX1P1, SHANK1, ADCY8, GRIN2D, ERLIN2, CDK6,
KDM4A, KNOP1P1, INAVA, MAGEB2, ZNF117, FOXE1, DCAF12L1, PRR32, NAP1L1P1, BMP8B, CTD-2620I22.2, HMGA1P1, TMEM215, SPATA31F3, CDK20, DPF3, PCDHB8, P3H1, SP9, XAGE1A, SATB2, VLDLR, ZNF280A, PPFIBP1, PCM1,
KIF21B, OLA1, FOXL2, SHOX2, CITED4, UST, ALX4, BACE1, CAPRIN2, ZFP69B, SF3B2, CALN1, CHRM3, ANKRD11, PPP1R2P4, BHLHE22, NPTXR, SQLE, AGT, TPM2, NRG1, CSNK1E, SPOCK1, TWIST1, TTC29,
NBPF4, MYO6, HDGF, SNAI2, TBX18, COL6A1, KIF3B, ADCY6, VGLL4, DNMT3A, ZNF605, SHC2, PINLYP, SLC10A4, PKDCC, POU4F2, SEC63, BARX1, COL1A1, SPATA31F2P, COL5A1, CAP1, CACNA1A, PTPRK, COL27A1,
COL3A1, CCL21, DUSP9, ARHGEF12, GLUD2, EIF4G3, PLEKHA6, MLC1, FOXP2, APBA2, RLF, SLC29A4, C1orf226, C3orf80, GPR173, MSI1, TEAD1, NCAM1, COL7A1, ASS1, PCDH20, FIBCD1, APOC2, XAGE1B, VAMP2,
GYG2, CMYA5, SEPTIN8, WASF1, PGPEP1, MTSS1, SPEF1, TANC1, SLC16A2, RP11-685B14.3, PROX1, SMARCA4, NTRK3, PEX5L, SMAP2, NKX2-4, FZD7, LUC7L3, LRP8, CIMIP6, RND3, TRPM8, FSD1, IFT81, KREMEN1,
PNCK, BRD3OS, RPGRIP1L, LIX1L, PODXL2, PCBP4, TCF12, PRRC2C, ZNF521, DYNLT5, CDH6, ZFP69, DBN1, TKTL1, TMTC1, SGIP1, RHOBTB3, SLC2A1, DMRT2, RBMS3, SYT5, CTXN1, CAV2, PTH1R, WIPF3,
PSIP1, SMARCA2, SPA17, KCNQ4, PFKFB4, GABRG2, TBC1D24, SPNS2, NUAK1, FRZB, PRPF38B, FGFR1, NALF2, DROSHA, NFYC, C1orf198, POMGNT1, CDK5R2, HYOU1, PNISR, LSAMP, CDH4, CLSTN1, LRFN3, FAT1,
RPL7L1, STC1, SOX12, TOMM20, CELF4, SEMA6D, AADAT, PRPF38A, COXFA4L2, CAMK2D, RGMA, ATP8B2, MMP11, ADCY2, PCDHGB4, ASB1, ZNF664, FGF1, MTA1, FAM133A, ODF2, GFAP, DTNA, SLC20A2, ADGRL1,
PXDNL, HMGA1, GRIK2, IGDCC4, PSRC1, COL6A3, KLHL4, PARP1, CACNA1C, PTPRG, CNOT12, POSTN, NRN1, UNC119B, B4GALNT1, PGAP4, GPR37, ZMPSTE24, DLG3, CACNG4, IRX5, ZNRF3, CCAR2, ZNF395, MAGED1,
BMP7, NSMF, DEAF1, DPY19L3, PPFIA3, NGRN, B4GAT1, MDK, PLS3, NFIX, PHF10, AGO2, GDF10, BMERB1, SLC26A10P, CDK2AP1, TDO2, GLIS3, PTPN14, MIR1915HG, LYPD6, FHL1, PDIA5, BCHE, EFCC1,
SPRY4, GPC2, HNRNPU, NT5C1A, PHF14, TMEM184C, UBFD1, STK36, BBOX1, ADORA1, LL0XNC01-16G2.1, TUSC3, NREP, MATN2, DNMT3B, TSPAN6, GAREM2, PCGF2, MAGED4B, CEND1, CHST10, C22orf46P, CDH13, IPO9, MDFI

Transcription factor: NKX3-2 (NK3 homeobox 2)
